Organism: Homo sapiens
Source: KEA3, The Kinase Library library
Content: substrates predicted from peptide-array kinase motifs

Predicted substrates (69):
- RIC1 (RIC1 partner of RAB6A GEF complex)
- RPL31 (ribosomal protein L31)
- PDGFRB (platelet derived growth factor receptor beta)
- LPP (LIM domain containing preferred translocation partner in lipoma)
- JAML (junction adhesion molecule like)
- PADI2 (peptidyl arginine deiminase 2)
- SYNCRIP (synaptotagmin binding cytoplasmic RNA interacting protein)
- RABGAP1L (RAB GTPase activating protein 1 like)
- FDFT1 (farnesyl-diphosphate farnesyltransferase 1)
- CHN2 (chimerin 2)
- INPP4B (inositol polyphosphate-4-phosphatase type II B)
- GAPDH (glyceraldehyde-3-phosphate dehydrogenase)
- CYP19A1 (cytochrome P450 family 19 subfamily A member 1)
- IRS1 (insulin receptor substrate 1)
- ESYT2 (extended synaptotagmin 2)
- PLCL2 (phospholipase C like 2)
- ELP3 (elongator acetyltransferase complex subunit 3)
- DYRK1B (dual specificity tyrosine phosphorylation regulated kinase 1B)
- EIF1B (eukaryotic translation initiation factor 1B)
- WWP2 (WW domain containing E3 ubiquitin protein ligase 2)
- YES1 (YES proto-oncogene 1, Src family tyrosine kinase)
- PDCD1 (programmed cell death 1)
- FRS2 (fibroblast growth factor receptor substrate 2)
- UBASH3B (ubiquitin associated and SH3 domain containing B)
- EZR (ezrin)
- LY6G6F (lymphocyte antigen 6 family member G6F)
- LSM14B (LSM family member 14B)
- PTPRB (protein tyrosine phosphatase receptor type B)
- LANCL1 (LanC like glutathione S-transferase 1)
- PKP4 (plakophilin 4)
- ABL1 (ABL proto-oncogene 1, non-receptor tyrosine kinase)
- ZCCHC3 (zinc finger CCHC-type containing 3)
- PAG1 (phosphoprotein membrane anchor with glycosphingolipid microdomains 1)
- KCNN1 (potassium calcium-activated channel subfamily N member 1)
- NDUFS6 (NADH:ubiquinone oxidoreductase subunit S6)
- CPLANE1 (ciliogenesis and planar polarity effector complex subunit 1)
- PIEZO1 (piezo type mechanosensitive ion channel component 1 (Er blood group))
- PI4KA (phosphatidylinositol 4-kinase alpha)
- MPIG6B (megakaryocyte and platelet inhibitory receptor G6b)
- NKRF (NFKB repressing factor)
- UBAP2L (ubiquitin associated protein 2 like)
- TRPV2 (transient receptor potential cation channel subfamily V member 2)
- CD300A (CD300a molecule)
- FBXO9 (F-box protein 9)
- GCSAML (germinal center associated signaling and motility like)
- NEDD4 (NEDD4 E3 ubiquitin protein ligase)
- AHNAK (AHNAK nucleoprotein)
- EIF3I (eukaryotic translation initiation factor 3 subunit I)
- INPPL1 (inositol polyphosphate phosphatase like 1)
- LCK (LCK proto-oncogene, Src family tyrosine kinase)
- CAT (catalase)
- SRSF1 (serine and arginine rich splicing factor 1)
- DYRK1A (dual specificity tyrosine phosphorylation regulated kinase 1A)
- PLXNB1 (plexin B1)
- DAPP1 (dual adaptor of phosphotyrosine and 3-phosphoinositides 1)
- EML4 (EMAP like 4)
- EIF1 (eukaryotic translation initiation factor 1)
- NOX4 (NADPH oxidase 4)
- LYN (LYN proto-oncogene, Src family tyrosine kinase)
- THEMIS (thymocyte selection associated)
- CNOT9 (CCR4-NOT transcription complex subunit 9)
- DAB1 (DAB adaptor protein 1)
- AP2B1 (adaptor related protein complex 2 subunit beta 1)
- BCAR3 (BCAR3 adaptor protein, NSP family member)
- SRC (SRC proto-oncogene, non-receptor tyrosine kinase)
- DCTN4 (dynactin subunit 4)
- BCR (BCR activator of RhoGEF and GTPase)
- TEK (TEK receptor tyrosine kinase)
- IRS4 (insulin receptor substrate 4)

Kinase: ALK (ALK receptor tyrosine kinase)
